Set: Rho protein signal transduction (GO:0007266)
Species: Caenorhabditis elegans
Database: WormEnrichr library GO Biological Process 2018
Set type: genes annotated to a Gene Ontology biological process

Genes (18):
cdc-42 ced-10 chw-1 crp-1 eps-8 gpa-12 let-502 max-2 mig-2 miro-1 pac-1 pak-1 pak-2 rac-2 rhgf-2 rhi-1 rho-1 Y71H2AM.12
